R2L_hyp
Caenorhabditis elegans, WormBase anatomy annotations

male tail seam, R2 left.

Identifier: WBbt:0008045
Parent terms: is a R2_hyp

Genes expressed here (1):
- lin-29 (C2H2-type domain-containing protein;Zinc finger transcription factor lin-29): WBPaper00003403
